Organism: Caenorhabditis elegans
Source: WormBase anatomy annotations
Further genes annotated only to more specific terms: 22778

Genes expressed here (1):
- arx-2 (Actin-related protein 2): WBPaper00041419

Structure: C. elegans Cell and Anatomy
Identifier: WBbt:0000100
Child terms with annotated genes: Cell (22202); Functional system (22385); Anatomy (18790); Nucleus (9)
